Organism: Homo sapiens
Source: Enrichr library Rare Diseases AutoRIF ARCHS4 Predictions
Set type: genes associated with a disease
Resource: https://amp.pharm.mssm.edu/geneshot/

Genes (200):
AAK1, ABLIM2, ADAM22, ADCY1, ADD1, ADGRB2, ADGRL1, AGAP1, AKAP11, AKAP13, AKAP6, AKT3, AMPD1, ANK2, APBA1, APC, ARHGAP21, ARHGAP35, ARHGEF12, ARID1B, ARPP21, ASTN2, ATP1A2, ATP8A1, ATP9A,
ATP9B, B3GAT1, BIN1, BLOC1S6, BLTP1, BMPR2, BSN, CACNA1S, CACNA2D1, CACNB1, CADM2, CADM3, CAND2, CASQ1, CFLAR, CH17-472G23.4, CIC, CLASP1, CLASP2, CLIP2, CLIP3, CORO6, CREBBP, CTIF, DAAM2,
DCHS1, DCLK1, DDX17, DLG2, DLG4, DLGAP1, DNM3, DOCK3, DST, DYNC1H1, FAM131B, FAM168A, FAM241A, FOXN3, FRK, FRY, GABBR1, GAS7, GNAO1, GRIN2B, HECTD4, HERC1, HIPK2, IDS, INTU,
IQSEC1, KALRN, KCNA2, KIAA0513, KIAA1328, KIF1A, KIF1B, KIF3C, KIF5A, KLHL41, KMT2A, KMT2C, LONRF2, MACF1, MAP1A, MAP2, MAP4, MAPK8IP3, MAPT, MCF2L, MECP2, MED13L, MEF2C, MEGF8, MICAL3,
MIPOL1, MPPED1, MPRIP, MTCL2, MTURN, MYADML2, MYBPC1, MYCBP2, MYO18A, MYO5A, MYOM3, MYOT, MYOZ1, MYT1L, NCAM1, NCOA1, NDRG2, NEB, NFASC, NFIX, NPIPA1, NRXN1, NRXN2, NUMA1, OBSCN,
PACS2, PAFAH1B1, PCNX1, PDE4DIP, PDLIM3, PDZD4, PEAK1, PHLDB1, PKD1, PKD1P1, PLXNA4, PPM1L, PPP3CB, PPP3R1, PRDM2, PRRC2B, PTPRD, PTPRS, PYGM, QKI, RBFOX1, RERE, RP11-766F14.2, RP11-958N24.1, RP3-403A15.5,
RPAP2, RUSC2, RYR1, SCD5, SCN4A, SECISBP2L, SEMA6C, SEPTIN3, SHC3, SHISA4, SIK3, SKI, SLC1A2, SMARCC2, SMG1, SNAP91, SORBS1, SPAG9, SPEG, SPTAN1, SPTBN1, SRCAP, SRRM2, SVIL, SYNGAP1,
SYNM, SYNPO, SYT11, TACC2, TAOK1, THRA, TLN2, TMEM38A, TMOD2, TOM1L2, TRIO, TXLNB, UBR3, UNC13A, VPS13D, WDFY3, WNK1, WNK2, YLPM1, ZBTB18, ZBTB47, ZCCHC24, ZEB2, ZNF704, ZYG11B

Set: Christianson syndrome
